Gene list: Parasubiculum, layer 2
Species: Mus musculus
Database: Enrichr library Allen Brain Atlas
Set type: genes expressed above or below the brain average in a brain structure
Resource: http://www.brain-map.org/

Up-regulated or higher (301):
Muc15 Hsd17b6 Kctd19 Cox4i2 Ubxn2b Ddx3y Six5 Cep68 Pcdhb12 Sun5 Fgfrl1 Ankrd17 Wt1 Tnfaip8l3 Ccnb3 Myadm LOC730159 Zbtb16 C9ORF43 Dtymk Lcn6 ZNF189 Parp14 Cpa6 Dock2
Arhgap5 Casp4 Esco2 Itih2 Pigw Spint1 Rxfp2 Ciita Lins1 Abcb7 Adgrf2 Igdcc3 Nkg7 Knl1 Gbp2 Fdx1 Ahrr Ube2l6 Tslp Wfs1 CYP4F22 Rnf111 Aldob Nr3c2 Chl1
Rhbdd3 Heca Khdrbs2 Agpat2 Barhl1 Gosr1 Vax1 Bdh2 Cd44 Hdac5 Ca1 Tmco5a Dsc3 B3gnt5 Serpinb9 Itih5 Or5ar1 Ulk3 Stab1 Wnt5a Or51s1 Tcl1 Crhr2 Cst6 Htr3b
Aga Foxd1 Bmp4 C1ORF56 Opn1mw Wnt7b Grp Btnl2 St3gal1 Gemin4 Slc26a1 Spata19 Zswim3 Rgs18 Gli3 Bik Tekt3 C3ar1 F3 Klkb1 Prph2 Prph Tlx1 Dnajb8 Tmem185b Fgf7
Tmc1 Scaf11 Pou5f1 Ddx31 Adcy8 Gnpnat1 Zfp64 Slc2a10 E2f8 Gpc6 Taar9 Esyt3 Prss58 Cytip Igf2 Rhbg Lad1 Pth2r Trpc5 Cmklr2 Fastkd5 Necab1 Nfe2 Rras2 SAA2-SAA4
Rnf43 Espnl Tap2 Zkscan14 Vezf1 Pitx3 Wtip Rnase11 Adrb2 Opn1sw Tmem236 B3gnt7 Noazfp Slc25a43 Tgif2lx1 Fiz1 Myl2 Styk1 Ccrl2 Esam Sgcd Clec12a Bpi Prdx2 Egfr
Il24 Sap18 Creb5 Dok5 Arhgef19 Wdr41 Trhde Wfdc8 Fcgrt Fcer2a P2rx3 Il17b Fn1 Ccl4 Il20rb Rbl1 Lrrc25 Or6a2 Mis18bp1 Tssc4 Rassf2 Btn2a2 C2ORF73 Aebp1 C10ORF32
Slmap Col1a1 Rassf7 Id3 Magt1 Acot8 Slc6a12 L3mbtl4 Samd7 P2rx1 Fermt2 Cdh12 Kif23 Entpd8 Serpinb13 Arhgef16 Acot12 Nt5c1b Slc15a1 Nrk Thbd Lhfpl2 ZNF595 Cdk2 C7ORF62
Nme8 Arhgap19 Zfp467 Tekt4 Spag11b Fam13c Cd38 Ptpn7 Exoc3l Cdc25c Nyx Aloxe3 Itgb3bp Cnn1 Cdrt4 Guca2a Prag1 Rxfp1 Ffar2 Icmt Fyco1 C16ORF92 Card11 Pask Loxl2
Lhx4 Fgf13 Trim42 Alox15 Svep1 Zg16 Tnfsf18 Lyst Catsperg2 Ednra Tmem45b Cbr3 Atxn7l1 Tmc6 Lrtm1 Slc17a4 Agmo Gstm3 Tmem44 Serping1 Tmem100 Olfml1 Plch1 COMMD3-BMI1 LOC102723545
Prrg4 Neurod6 Polr2c Rhcg Ccl2 Alpk1 Glis3 Cdc14a Arsi Scnn1b Fbln1 Amdhd1 Htr1a Rag1 Pole Rab8b Gdf5 Ccng1 Efemp1 Sinhcaf Pkdrej Rnase12 Adam29 Slc16a5 Cip2a
Cst11 Npy1r Auts2 Adgra3 S100g Slamf6 Vwa1 Dcc Pde6a Itln1 Ccl28 Efcab7 Tceanc Zp2 Lhx2 Mdp1 Msr1 Cd300lf MMP23B Mad2l1bp Cutc Axl Tnfrsf19 Pygm Arhgap28

Down-regulated or lower (300):
Abat, Abcc2, Abhd4, Abt1, Ache, Acly, Actr8, Adam11, Adhfe1, Amotl1, Ankfn1, Anln, Ano10, Antkmt, Apba3, Arl10, Arl16, Atg9b, Atmin, Atox1, Atp5pb, Atrx, B4galnt2, Batf, Bbs4,
Bcl2, Bcl2l13, Bcl6b, Bpnt2, C15ORF26, C15ORF41, C15ORF52, C1ql4, C22ORF23, C9ORF69, C9orf72, Cacng4, Cat, Ccdc127, Ccdc28a, Ccl11, Ccm2, Cdc50b, Cdc7, Cdca8, Cdh24, Cep120, Cer1, Chaf1a, Chek2,
Chmp1b, Chordc1, Chst7, Cimip2b, Clcn7, Cldn12, Clk3, Clptm1, Cnih2, Cnr2, Cntn6, Col4a4, Copg2, Coq7, Cox19, Cpsf2, Csnk1g3, Ctif, Cxcl3, CXORF21, Cyld, Cyth2, Dazap2, Dcun1d4, Ddah1,
Denr, Dhrs13, Dip2b, Dnajc9, Dnmbp, Drc7, Drd5, Dtd1, Dydc2, Dync1h1, Ech1, Eno3, Enpp4, Epas1, Exosc5, Fam193a, Fam81b, Fanci, Fastkd2, Fbxo5, Fbxw2, Fcamr, Fchsd1, Fcna, Fdps,
Fggy, Fis1, Fmnl3, Folr2, Fpgs, Fyb1, Gjb1, Glra2, Glyat, Gnl3l, Gpr107, Gpr75, Gprc5b, Gpx4, Gtf2ird1, Gtf3c6, Hadha, Herc4, Hexim2, Hgs, Igf2r, Immt, Iscu, Itga4, Jkamp,
Kash5, Kcnt1, Kctd8, Kif13a, Kif7, Klc1, Klhdc10, Klhl1, Klhl14, Klhl29, Klhl9, Klk6, Lancl3, Lin28b, Lin54, LOC101929469, Lpcat1, Lpin1, Lrp2bp, Lrrc27, Lss, Lyrm4, Mab21l2, Map4k5, Mapk15,
Mapt, Mbip, Mesd, MGC50722, Mknk1, Mmel1, Mmp15, Mrpl19, Mrps2, Msh5, Mtor, Myh10, Nanos1, Nanos3, Nap1l4, Neil1, Nek9, Nenf, Nfasc, Nfatc2, Ngdn, Ngrn, Nherf2, Nipal3, Nkain1,
Noc3l, Nploc4, Nrip2, Nsfl1c, Onecut1, Osbpl5, Oxsr1, Paip2, Paip2b, Panx1, Pcyox1l, Pdcl3, Pex6, Pgk1, Pgrmc2, Phactr4, Phkb, Phlpp1, Phlpp2, Pik3r4, Pink1, Plcb4, Plekhm3, Plg, Plk3,
Plp2, Polg2, Rpa2, Pom121l2, Ppm1n, Praf2, Prdx5, Prkch, Prpsap2, Psma6, Pym1, Rad17, Rala, Rbpj, Rem2, Rufy2, Rusc1, Sar1b, Sc5d, Scn10a, Sema6a, Septin4, Sik3, Skp1, Slc25a17,
Slc25a25, Slc30a9, Slc45a1, Slitrk5, Sorl1, Sox10, Spag7, Spata25, Srd5a3, Srp72, Srsf1, Stoml2, Sufu, Synpo2l, TAS2R16, Tbc1d10c, Tbk1, Tbx2, Tbx20, Tead4, Tex13b, Tfe3, Tfpi, Tgds, Tgfbr2,
Timcc, Timm23, Tinf2, Tll2, Tmbim1, Tmc4, Tmem59, Tmem67, Tmem87b, Tmem89, Tmf1, Tmod1, TNFRSF10A, Top1mt, Tprg1l, Traf5, Trim26, Trim56, Trip11, Trnt1, Tspan7, Tssk4, Tubg2, Tubgcp3, Txndc8,
Tyk2, Ube2o, Ube2v1, Ubr4, Ufsp1, Ugt8a, Usp27x, Vars1, Vat1l, Veph1, Vps4b, Whamm, Ythdc1, Zdhhc22, Zfp1, Zfp202, Zfp276, Zfp30, Zfp385a, Zfp462, Zfp521, Zfp879, Zhx1, ZNF208, ZNF91
